Organism: Danio rerio
Source: Alliance of Genome Resources disease annotations
Evidence codes: IEA electronic annotation

Associated genes (1):
- pnpla6 (patatin-like phospholipase domain containing 6): implicated via orthology, IEA based on PNPLA6 (Hsa)

Disease: hereditary spastic paraplegia 39
A hereditary spastic paraplegia that has material basis in mutation in the PNPLA6 gene on chromosome 19p13.
Identifier: DOID:0110790
Synonyms: autosomal recessive spastic paraplegia 39; autosomal recessive spastic paraplegia type 39; NTEMND; NTE-related motor neuron disorder; spastic paraplegia 39; spastic paraplegia due to neuropathy target esterase mutation
Parent terms: is a autosomal recessive disease; is a hereditary spastic paraplegia
